apical protein localization
Drosophila melanogaster, Gene Ontology annotations

Any process in which a protein is transported to, or maintained in, apical regions of the cell.

Identifier: GO:0045176
Synonyms: apical protein localisation; establishment and maintenance of apical protein localization; establishment and maintenance of protein localization in apical part of cell
Parent terms: is a intracellular protein localization
Aspect: biological process
Evidence codes: IBA biological aspect of ancestor; IGI genetic interaction; IMP mutant phenotype; IPI physical interaction; NAS non-traceable author statement; TAS traceable author statement

Genes annotated directly (18):
- shg (shotgun): involved in, IMP PMID:17212657
- Patj (patj): involved in, TAS PMID:12565697
- sdt (stardust): involved in, IMP PMID:18495840
- Cad99C (Cadherin 99C): involved in, IMP PMID:24718992
- crb (crumbs): involved in, IMP PMID:19531584; IPI with ex PMID:20498073; IMP PMID:24778256
- Gbeta13F (G protein beta subunit 13F): involved in, TAS PMID:15324689
- mTor (mechanistic Target of rapamycin): involved in, IMP PMID:25977367
- Vha26 (Vacuolar H[+]-ATPase 26kD subunit): involved in, IMP PMID:25977367
- yki (yorkie): involved in, IGI with Strn-Mlck PMID:30032991
- Rheb (Ras homolog enriched in brain): involved in, IMP PMID:25977367
- egr (eiger): involved in, IMP PMID:17139248
- insc (inscuteable): involved in, IMP PMID:11707517; IPI with corn PMID:11707517; IBA
- Ggamma1 (G protein gamma subunit 1): involved in, TAS PMID:15324689
- Rab35 (Rab35): involved in, IMP (has input zip; has input Mical; has input shg) PMID:28883443
- aPKC (atypical protein kinase C): involved in, NAS PMID:11697883
- l(2)gl (lethal (2) giant larvae): involved in, IMP PMID:18054329
- baz (bazooka): involved in, IMP (has input par-6) PMID:11146625; IMP (has input Stat92E) PMID:18424141; IMP (has input aPKC) PMID:32084408
- par-6 (par-6): involved in, IMP (has input baz) PMID:11146625; NAS PMID:11697883
